# microtubule-based movement

Organism: Sus scrofa
Source: Gene Ontology annotations
Aspect: biological process
Evidence codes: IBA biological aspect of ancestor; IEA electronic annotation

A microtubule-based process that results in the movement of organelles, other microtubules, or other cellular components. Examples include motor-driven movement along microtubules and movement driven by polymerization or depolymerization of microtubules.

Genes annotated directly: involved in, IEA; IBA (23):
- CENPE (centromere protein E)
- DYNC1LI1 (dynein cytoplasmic 1 light intermediate chain 1)
- DYNC1LI2 (dynein cytoplasmic 1 light intermediate chain 2)
- DYNLRB2 (dynein light chain roadblock-type 2)
- F1SBY7
- KIF12 (kinesin family member 12)
- KIF15 (kinesin family member 15)
- KIF19 (kinesin family member 19)
- KIF20A (kinesin family member 20A)
- KIF20B (kinesin family member 20B)
- KIF21A (kinesin family member 21A)
- KIF22 (kinesin family member 22)
- KIF23 (kinesin family member 23)
- KIF27 (kinesin family member 27)
- KIF2A (kinesin family member 2A)
- KIF2B (kinesin family member 2B)
- KIF2C (kinesin family member 2C)
- KIF3B (kinesin family member 3B)
- KIF3C (kinesin family member 3C)
- KIF7 (kinesin family member 7)
- KIF9 (kinesin family member 9)
- KIFC1 (kinesin family member C1)
- LOC110259833 (kinesin-like protein KIF19)

Genes annotated directly: involved in, IEA (46):
- A0A287AT10
- A0A287AYW1
- A0A8W4FML5
- DNAH1 (dynein axonemal heavy chain 1)
- DNAH10 (dynein axonemal heavy chain 10)
- DNAH11 (dynein axonemal heavy chain 11)
- DNAH12 (dynein axonemal heavy chain 12)
- DNAH14 (dynein axonemal heavy chain 14)
- DNAH17 (dynein axonemal heavy chain 17)
- DNAH2 (dynein axonemal heavy chain 2)
- DNAH3 (dynein axonemal heavy chain 3)
- DNAH5 (dynein axonemal heavy chain 5)
- DNAH6 (dynein axonemal heavy chain 6)
- DNAH7 (dynein axonemal heavy chain 7)
- DNAH8 (dynein axonemal heavy chain 8)
- DNAH9 (dynein axonemal heavy chain 9)
- DYNC1H1 (dynein cytoplasmic 1 heavy chain 1)
- DYNC1I1 (dynein cytoplasmic 1 intermediate chain 1)
- DYNC1I2 (dynein cytoplasmic 1 intermediate chain 2)
- DYNC2H1 (dynein cytoplasmic 2 heavy chain 1)
- DYNLRB1 (dynein light chain roadblock-type 1)
- IFT81 (intraflagellar transport 81)
- KIF11 (kinesin family member 11)
- KIF13A (kinesin family member 13A)
- KIF13B (kinesin family member 13B)
- KIF14 (kinesin family member 14)
- KIF16B (kinesin family member 16B)
- KIF17 (kinesin family member 17)
- KIF18A (kinesin family member 18A)
- KIF18B (kinesin family member 18B)
- KIF1A (kinesin family member 1A)
- KIF1B (kinesin family member 1B)
- KIF1C (kinesin family member 1C)
- KIF21B (kinesin family member 21B)
- KIF24 (kinesin family member 24)
- KIF26A (kinesin family member 26A)
- KIF26B (kinesin family member 26B)
- KIF3A (kinesin family member 3A)
- KIF4A (kinesin family member 4A)
- KIF5A (kinesin family member 5A)
- KIF5B (kinesin family member 5B)
- KIF5C (kinesin family member 5C)
- KIF6 (kinesin family member 6)
- KIFC2 (kinesin family member C2)
- KIFC3 (kinesin family member C3)
- KTN1 (kinectin 1)

Genes annotated directly: involved in, IBA (13):
DYNLT1 DYNLT3 DYNLT4 KIFAP3 KLC2 DYNLT2B KLC4 DYNLT2 DYNLT5 KLC1 BICD2 DRC5 KLC3

Further genes annotated to more specific terms (233):
CCDC39, CCDC40, DRC4, TSSK6, CIMIP2C, RHOT2, CFAP52, DNAI4, HSPB1, IFT74, MGARP, FAM170A, EFHB, CCDC181, SPMIP9, ZMYND12, DNAI3, CLIP3, EFHC2, KIFBP, CATSPER4, HDAC6, ODAD1, PFN4, CFAP46,
DZIP1, NME7, ARMCX3, DCTN3, IQUB, BLOC1S3, STAU2, MECP2, CFAP97D1, SPMIP8, ROPN1, TBC1D21, ACTR1A, DCTN2, RSPH4A, LCA5, SPACA9, CFAP206, DTNBP1, BLOC1S5, TTLL8, TMEM217, WDR35, CCDC146, IFT172,
DNAAF1, CAPZA1, CFAP107, DDX4, CFAP141, ARRB1, NME8, RHOT1, PCM1, CATSPER2, SYBU, CFAP210, ACTB, SPMIP6, TSSK4, TEKT4, CABS1, TTC21A, DLG2, DNAAF6, DCTN6, CATSPERE, SUN1, CYB5D1, SNAPIN,
SORD, CILK1, TEKT3, ATG5, SPG11, TMEM232, IFT25, RFX3, CFAP61, IFT140, DNAAF5, DYNC2I1, SFPQ, NME5, CEP131, DCTN4, ACTR10, QRICH2, BLOC1S4, SSX2IP, CAPZB, KATNB1, HOATZ, ATP1A4, DNAAF11,
ODAD4, HSBP1, TEKT5, IFT27, AP3S2, CFAP77, TNP1, HAP1, ROPN1L, CIMIP2A, CFAP157, DNAAF2, ODAD2, ARMCX2, MAP1A, DNALI1, LOC102165761, CFAP43, ARL8A, DYNC2I2, SPEF2, BLOC1S2, LCA5L, EFCAB9, BBOF1,
ODAD3, CFAP70, VDAC3, ADCY10, ING2, LRRC23, ATP2B4, RSPH6A, BLOC1S1, F1SMB6, PAFAH1B1, SPMIP10, TMEM108, IFT43, ARMC12, SPAST, TEKT1, TTC29, RSPH9, IFT46, CATSPER1, RLN2, MEIG1, AP3D1, RAB21,
DNAI2, CLN3, LOC100520992, KPNB1, FYCO1, IFT54, CFAP90, LRRC46, TTLL1, TRAK2, ACTR1B, TRIM46, TEKTIP1, SLC22A16, IFT52, TTLL3, TMEM201, NEFL, AP3B1, CFAP276, IFT57, IFT88, CFAP161, CFAP65, VAMP7,
RAB17, HIF1A, BICDL2, CFAP44, IFT122, RIBC1, SPAG8, CATSPER3, CEP78, CATSPERZ, AKAP4, RAB1A, TEKTL1, DCTN5, ENKUR, TTLL5, CFAP221, CFAP20, PACRG, DNAAF4, DYNC2LI1, CFAP45, NETO1, BORCS5, APP,
GRK2, RIBC2, LDHC, DCTN1, MNS1, PURA, TXNDC2, ARL8B, DRC9, CIMAP1A, DNAI1, CFAP95, PIERCE2, WDR19, BICD1, TULP3, ARHGAP21, DRC7, MAK, SOD1, IFT56, TTC21B, FLOT2, CFAP58, CATSPERD,
SPAG17, SLC9B2, GK2, TEKT2, BICDL1, CFAP54, TPGS1, HTT

Identifier: GO:0007018
Parent terms: is a microtubule-based process
Child terms with annotated genes: cilium movement (141); transport along microtubule (117); establishment of mitochondrion localization, microtubule-mediated (16); microtubule sliding (1); chromosome movement towards spindle pole (5); microtubule plus-end directed mitotic chromosome migration (1)
